Excessive Tearing
Homo sapiens, Enrichr library GeDiPNet 2023

Set type: genes associated with a disease
Resource: http://gedipnet.bicnirrh.res.in/

Genes (17):
DKC1 COL17A1 OVOL2 ANKRD11 PLG NLRP3 HLA-DRB1 IRX5 NHP2 TINF2 NOP10 KRT3 KRT12 LRP1 IGSF3 SDHD SEMA4A
